Organism: Homo sapiens
Source: Harmonizome dataset HMDB Metabolites of Enzymes
Set type: metabolite
Association: protein-metabolite associations by manual literature curation
Measurement: association by literature curation

Genes (34):
- APOA1 (apolipoprotein A1)
- LIPA (lipase A, lysosomal acid type)
- SLC27A1 (solute carrier family 27 member 1)
- APOC3 (apolipoprotein C3)
- LIPE (lipase E, hormone sensitive type)
- LIPG (lipase G, endothelial type)
- CPT1A (carnitine palmitoyltransferase 1A)
- PNLIPRP2 (pancreatic lipase related protein 2 (gene/pseudogene))
- APOE (apolipoprotein E)
- CEL (carboxyl ester lipase)
- PLB1 (phospholipase B1)
- P4HB (prolyl 4-hydroxylase subunit beta)
- CD36 (CD36 molecule (CD36 blood group))
- PNPLA4 (patatin like domain 4, phospholipase and triacylglycerol lipase)
- MOGAT1 (monoacylglycerol O-acyltransferase 1)
- LIPF (lipase F, gastric type)
- CETP (cholesteryl ester transfer protein)
- MTTP (microsomal triglyceride transfer protein)
- APOA5 (apolipoprotein A5)
- APOB (apolipoprotein B)
- PNLIP (pancreatic lipase)
- PNLIPRP1 (pancreatic lipase related protein 1)
- LPL (lipoprotein lipase)
- DGAT2 (diacylglycerol O-acyltransferase 2)
- MGLL (monoglyceride lipase)
- PNPLA3 (patatin like domain 3, 1-acylglycerol-3-phosphate O-acyltransferase)
- MOGAT3 (monoacylglycerol O-acyltransferase 3)
- CES1 (carboxylesterase 1)
- MOGAT2 (monoacylglycerol O-acyltransferase 2)
- DGAT1 (diacylglycerol O-acyltransferase 1)
- CPT2 (carnitine palmitoyltransferase 2)
- CPT1B (carnitine palmitoyltransferase 1B)
- APOA4 (apolipoprotein A4)
- LIPC (lipase C, hepatic type)

Gene list: TG(16:1(9Z)/20:4(5Z,8Z,11Z,14Z)/20:2n6)
Link: http://www.hmdb.ca/metabolites/HMDB48840
